gga-miR-7457-5p
Gallus gallus, miRDB v6.0

Method: targets predicted by MirTarget, scored from 50 to 100; a score above 80 is most likely real

Predicted targets, score 80 to 90 (81):
SORCS3, PDE4B, ETNK1, CXXC5, PACC1, RAP2B, TMTC1, GDF10, TGFBR1, UBN1, CDK6, ATR, PLEKHM3, CAMLG, SNAP91, DNAJC28, SLC7A11, MTDH, ABCB9, CHST10, LOC420770, XPO1, MCTS1, PCDH7, KCNK9,
BCL11A, GLRX5, PPT1, DLL1, CDK17, GPR183, RORB, HES1, UHRF2, AHI1, ALCAM, ST8SIA3L, LOC425137, WDR47, KCNG4, SDAD1, RAB41, TANC2, RSPH14, WDR72, FREM1, MPPED1, PGS1, TMEM250, RPAP1,
HOMER1, ATL2, KDM2B, LDB3, TCF7L2, NAP1L4, CFAP410, FAM169A, ZBTB20, TANGO2, LOC101752166, PRKCB, FNIP2, GTF2H5, ADD1, TBL1XR1, U2SURP, LGR4, SRGAP1, LONRF1, ARHGAP21, SYNDIG1, TMEM139, MGEA5, GFPT1,
C6orf106, LOC107051846, CEP128, AKR1E2, SIX5, FAM120C

Predicted targets, score 90 to 100 (24):
- FAM168B (family with sequence similarity 168 member B)
- TSPAN4 (tetraspanin 4)
- PPP4R4 (protein phosphatase 4 regulatory subunit 4)
- GRM7 (glutamate metabotropic receptor 7)
- STARD4 (StAR related lipid transfer domain containing 4)
- EPC1 (enhancer of polycomb homolog 1)
- ADD3 (adducin 3 (gamma))
- NFATC3 (nuclear factor of activated T-cells 3)
- LPCAT2 (lysophosphatidylcholine acyltransferase 2)
- KIAA1841 (KIAA1841)
- SLC1A2 (solute carrier family 1 member 2)
- KCNA1 (potassium voltage-gated channel subfamily A member 1)
- ATP11C (ATPase phospholipid transporting 11C)
- QKI (QKI, KH domain containing RNA binding)
- DYNLT3 (dynein light chain Tctex-type 3)
- GRB14 (growth factor receptor bound protein 14)
- NDC80 (NDC80, kinetochore complex component)
- TLCD4 (TLC domain containing 4)
- GSAP (gamma-secretase activating protein)
- HERPUD2 (HERPUD family member 2)
- NR6A1 (nuclear receptor subfamily 6 group A member 1)
- BCL7A (BAF chromatin remodeling complex subunit BCL7A)
- TLE4 (transducin like enhancer of split 4)
- PHC3 (polyhomeotic homolog 3)

Transcript models since retired from RefSeq, score 80 or more (100):
XM_015287981, XM_004938325, XM_015284170, XM_015284661, XM_015284640, XM_004939175, XM_003640965, XM_015286990, XM_015283541, XM_015294652, XM_015280725, XM_015275593, XM_015284654, XM_015284656, XM_015275252, XM_015286994, XM_015280436, XM_015275250, XM_015286232, XM_004940510, XM_015284937, XM_015294656, XM_015287983, XM_004940500, XM_015284653,
XM_015284647, XM_015287988, XM_015286699, XM_015284940, XM_015291728, XM_015274852, XM_015284651, XM_015284642, XM_015284658, XM_004935721, XM_015284939, XM_015286234, XM_015284644, XM_015284659, XM_015287990, XM_015294907, XM_015284639, XM_015284643, XM_015289728, XM_015287984, XM_004940505, XM_015287987, XM_015294906, XM_015275765, XM_015289727,
XM_004940502, XM_004941945, XM_015294660, XM_015284655, XM_015294654, XM_015294659, XM_015284641, XM_015294651, XM_015291426, XM_423746, XM_015286656, XM_004945565, XM_015284652, XM_015286992, XM_015276936, XM_004940501, XM_015284169, XM_015294657, XM_015290719, XM_421038, XM_015281680, XM_015284650, XM_015291427, XM_015284660, XM_015275249,
XM_015294910, XM_015284649, XM_015284645, XM_015288634, XM_004941414, XM_004945923, XM_015287982, XM_015294649, XM_015284941, XM_015279986, XM_004935722, XM_415449, XM_015279761, XM_015286653, XM_015300112, XM_015284938, XM_004940506, XM_015290629, XM_015284942, XM_004945922, XM_015286995, XM_015294650, NM_001030913, XM_015286702, XM_015286703
